Oligospermia
Homo sapiens, DisGeNET, curated associations

UMLS: C0028960
Class: Disease or Syndrome

Associated genes (12):
- NR0B1 (nuclear receptor subfamily 0 group B member 1): score 0.42; CTD; 1 papers
- FSHB (follicle stimulating hormone subunit beta): score 0.41; CTD; 1 papers
- NOS3 (nitric oxide synthase 3): score 0.32; CTD; 1 papers
- PIWIL4 (piwi like RNA-mediated gene silencing 4): score 0.31; CTD; 1 papers
- PIWIL3 (piwi like RNA-mediated gene silencing 3): score 0.31; CTD; 1 papers
- CGA (glycoprotein hormones, alpha polypeptide): score 0.30; CTD; 1 papers
- ESR1 (estrogen receptor 1): score 0.30; CTD; 1 papers
- CDC14A (cell division cycle 14A): score 0.30; CTD; 1 papers
- DICER1 (dicer 1, ribonuclease III): score 0.30; CTD; 1 papers
- BSCL2 (BSCL2 lipid droplet biogenesis associated, seipin): score 0.30; CTD; 1 papers
- TPCN1 (two pore segment channel 1): score 0.30; CTD; 1 papers
- BRWD1 (bromodomain and WD repeat domain containing 1): score 0.30; CTD; 1 papers
